Set: Still's Disease, Adult-Onset
Species: Homo sapiens
Database: Harmonizome dataset HuGE Navigator Gene-Phenotype Associations
Set type: phenotype
Association: gene-phenotype associations by automated GWAS curation
Measurement: genetic association by text-mining

Genes (10):
- CCL2 (C-C motif chemokine ligand 2)
- FCGR2A (Fc gamma receptor IIa)
- FCGR3A (Fc gamma receptor IIIa)
- FCGR3B (Fc gamma receptor IIIb)
- HLA-DRB1 (major histocompatibility complex, class II, DR beta 1)
- IL18 (interleukin 18)
- IL1B (interleukin 1 beta)
- IL1RN (interleukin 1 receptor antagonist)
- MEFV (MEFV innate immunity regulator, pyrin)
- MIF (macrophage migration inhibitory factor)
